Organism: Xenopus laevis
Source: Gene Ontology annotations
Aspect: biological process
Evidence codes: IEA electronic annotation; ISS sequence or structural similarity

Genes annotated directly (4):
- mtor.L (mechanistic target of rapamycin kinase L homeolog): acts upstream of or within, IEA
- ncoa2.S (nuclear receptor coactivator 2 S homeolog): acts upstream of or within, ISS
- psap.L (prosaposin (variant Gaucher disease and variant metachromatic leukodystrophy) L homeolog): acts upstream of or within, IEA
- psap.S (prosaposin (variant Gaucher disease and variant metachromatic leukodystrophy) S homeolog): acts upstream of or within, IEA

Further genes annotated to more specific terms (24):
ormdl2.S, ormdl2.L, rarres2.L, ormdl1.S, etfbkmt.S, ormdl1.L, mlycd.S, pnpla2.L, sox9.S, pnpla2.S, akt1.S, XB22065625.L, mboat7.L, cidea.S, plaa.S, klhl25.L, fgf1.L, dhrs3.L, gip.L, gip.S, pnpla3.L, ctdnep1.L, erlin2.S, cnep1r1.S

GO term: regulation of lipid metabolic process
Any process that modulates the frequency, rate or extent of the chemical reactions and pathways involving lipids.
Identifier: GO:0019216
Synonyms: regulation of lipid metabolism
Parent terms: is a regulation of primary metabolic process
Regulates: regulates lipid metabolic process
Child terms with annotated genes: regulation of fatty acid metabolic process (8); regulation of steroid metabolic process (2); regulation of isoprenoid metabolic process (1); negative regulation of lipid metabolic process (5); positive regulation of lipid metabolic process (9); regulation of lipid biosynthetic process (13); regulation of lipid catabolic process (7); regulation of triglyceride metabolic process (6)
